protein farnesylation
Saccharomyces cerevisiae S288C, Gene Ontology annotations

The covalent attachment of a farnesyl group to a protein.

Identifier: GO:0018343
Synonyms: protein amino acid farnesylation
Parent terms: is a protein prenylation
Aspect: biological process
Evidence codes: IDA direct assay

Genes annotated directly (3):
- COX17 (copper metallochaperone COX17): acts upstream of or within, IDA PMID:8078902
- RAM1 (protein farnesyltransferase): involved in, IDA PMID:1763050
- RAM2 (bifunctional protein farnesyltransferase/protein geranylgeranyltransferase): involved in, IDA PMID:1763050
